Organism: Bos taurus
Source: Gene Ontology annotations
Aspect: biological process
Evidence codes: IEA electronic annotation; ISS sequence or structural similarity

Genes annotated directly (1):
- LHFPL4 (LHFPL tetraspan subfamily member 4): involved in, ISS; IEA

Further genes annotated to more specific terms (4):
CBLN1 CLSTN3 SEMA4A SEMA4D

GO term: regulation of inhibitory synapse assembly
Any process that modulates the frequency, rate or extent of inhibitory synapse assembly.
Identifier: GO:1905702
Synonyms: regulation of inhibitory synapse formation
Parent terms: is a regulation of synapse assembly
Regulates: regulates inhibitory synapse assembly
Child terms with annotated genes: negative regulation of inhibitory synapse assembly (1); positive regulation of inhibitory synapse assembly (3)
